Organism: Homo sapiens
Source: Harmonizome dataset Pathway Commons Protein-Protein Interactions
Set type: interacting protein
Association: protein-protein associations from low-throughput or high-throughput protein-protein interaction data
Measurement: association by data aggregation

Genes (691):
ACTA2, GPC6, RCBTB1, PLOD3, MPP2, CPSF7, CALR, HNRNPA0, RTCA, MRPS23, CLTCL1, HNRNPC, RPL24, DHX15, SRSF10, EPRS1, TRA2A, SRSF11, HNRNPU, PTBP3, RBM14, H4C6, EXOSC3, G3BP2, NPM1,
TYK2, H1-5, PDIA3, EEF1A1, DUS3L, RARS1, KRT24, MRM1, POLR3A, STAT1, MAPT, LARS1, NSUN2, TUFM, HSD17B10, YWHAZ, TUBA4A, CDK4, TIAL1, DDR1, NEK9, IGF2BP3, NFKB1, XRN2, HSPA6,
MOV10, MOGS, RBM34, KCTD17, KEAP1, ENO2, RO60, TLR3, MAP3K5, TUBB1, SYNE1, HNRNPUL1, CLTC, RFC1, S100A9, STIP1, RAMAC, SERPINH1, CTTN, CCT2, EIF2S3, FARSB, CDK3, ACTBL2, FUBP3,
CAD, SNRPG, EEF1A2, TBC1D2B, SSR4, NXF1, HNRNPA2B1, FUBP1, DYNC1LI1, ZNF346, HSPA1L, DPF2, SNRPC, CDSN, RPS2, IRGQ, ERBB2, KRT9, SNRNP200, AAMP, RPS26, IGF2BP2, CELF1, TUBB4B, SERBP1,
EFTUD2, PRMT1, CCT6A, YAE1, DHX58, ATP6V1G2, LANCL1, TP53, PHGDH, TMEM214, HSPA1B, SRSF1, RPL22, CASP7, AIMP2, PAICS, MAPK14, ZNF638, RAC1, ELAVL1, KRT33B, CDK11B, TSLIG2, LSM2, DDX49,
UBA52, CPSF6, CCDC59, CASP8, SRSF7, G3BP1, NLRP3, JUP, DICER1, KRT16, HSPD1, MORF4L2, FUS, EIF4A1, IARS1, HDGF, CUL3, RRP1, ARAF, FARSA, HNRNPAB, RPL23, BYSL, ZFP91, CAND1,
SQSTM1, RPS16, CDC5L, U2AF2, DNAJA1, ANK2, EIF6, IMP3, EIF2A, ISG15, CDC37, RBMX, KRT76, ESRP2, THOC6, DHX30, ALYREF, STAU1, RPS8, PACS1, THAP12, PRDX3, P4HB, RPS13, RPS9,
MAP1B, RPL8, FANCC, CDK1, DDX5, IGF2BP1, PPIA, RPS4Y1, HSP90AB1, SRSF2, RPL10L, WDR62, TFB2M, ATG7, HSPE1, KRT6C, PAIP2, YWHAQ, WBP2, NEDD4, DHX9, RFC4, RPS17, SSBP1, SEPSECS,
EEF1G, HADHB, AAK1, METTL16, PES1, SRP9, WDR5, LUC7L, RPS29, TARDBP, PRPF31, CCT3, RBM4B, PURA, LYAR, SNRPD3, RPS6KA1, KRT82, YBX1, RPL21, KRT1, HNRNPR, RPL3, PPP1CA, SLC25A3,
PPP2R1A, CHUK, NOP53, CENPV, EIF2S2, POLRMT, RPL13A, SLC25A5, NKRF, TRAF5, CTSA, RPS3, KRT5, SMARCB1, H1-0, RPLP2, NCBP1, HSPA5, KRT80, TCP1, NUP210, CAPZB, RPS7, EDC4, RBBP4,
PABPN1, METAP2, YWHAE, RPL13, FBL, ALB, POLR2E, LUC7L2, SRSF3, MRPL22, ATG16L1, RPS15, HNRNPA3, CSTA, NIPSNAP1, PPP3CB, RNMT, TRIM21, CSTF3, NAP1L4, RPLP1, NLRC4, NONO, MAP3K7, PDXK,
GEMIN5, TIA1, RPL27A, PRDX4, TMEM160, MTPN, TRAF2, CSDE1, DNAJC9, CARM1, DDX17, NUDT21, CNBP, TIRAP, AHSA1, PRPH, CCDC124, MATR3, HNRNPDL, PRPF38B, SRSF4, ANKFY1, SNRNP27, CKAP4, PRKCI,
H2AC4, PTPN2, PFN2, CIRBP, H2BC13, GTPBP4, TSLIG3C, HNRNPH3, TRMT6, RFC2, BCL2L2-PABPN1, MPG, HNRNPCL1, KRT85, PRPF19, EWSR1, TRIM28, MARK2, H1-2, RPS10, RPUSD2, LLPH, SMC1A, LSM3, HADHA,
IPO5, RPL7, RPL4, FAU, STRAP, RBM17, HNRNPL, DGAT2L7P, EXOSC4, SNRPE, GTF3C3, RPL12, RPS14, ATG4B, XRCC6, ENO1, HNRNPD, ARG1, CDK9, LARP1, ELF2, MCCC2, AGO1, EBNA1BP2, PEG10,
HNRNPH1, HNRNPA1, SERPINB3, YBX3, GPI, SRSF6, RPS6KA6, DNAJC3, KARS1, U2AF1, PSPC1, SNRPD1, NSUN4, KRT6B, MRPS2, POLDIP3, RBM39, RPS18, PRDX2, GABARAPL2, RPL36, AZGP1, XRCC5, RPS6, HSPA4,
NOC3L, CDK11A, PEBP1, PRDX1, KYAT3, RPS23, MPO, HEXIM1, NAA38, H1-10, HSPA7, RPS28, PTBP1, UBA5, PDIA6, OLA1, LIN7A, FLG2, TRAF6, SNRPA, SEC23B, SNRNP70, NOP9, RPL35, MASP1,
KRT75, KRT13, DDX28, SYNCRIP, EEF2, PCBP2, ATP5F1A, PYGL, IFRD1, AIM2, MDH2, RPTN, AGO2, CDKN2AIP, CASP3, RPL35A, RTRAF, GM2A, TOP1, LSM14B, AGL, DDX21, WDR77, HNRNPLL, IL7R,
DAZAP1, NLRP1, EHHADH, CSTF1, SMARCA4, DSP, DLST, PWP1, HNRNPF, SFPQ, USP18, HYOU1, DHX36, PHB2, PRKDC, PRPF6, RPS25, HNRNPH2, MIF, RPL14, PRDX6, ACAT1, HECW2, ASPH, TAF15,
NOM1, TUT4, CTPS1, RPL5, RPS6KA3, QARS, PRKRIP1, PFN1, PATL1, DDX18, SNRPF, UBC, RPL26, TRAP1, GNL3, RAF1, RPL18, STAT3, ACTB, DDX6, KRT14, ILF3, RPL34, SEC24C, HDLBP,
STRBP, PCMT1, KRT78, PECR, GRB7, RPS24, USP41P, MAP4, TFG, RTCB, CCNA2, ATP6V1F, STAU2, EIF2S1, AIMP1, SNRPD2, PKP1, RPS4X, SMARCC2, PDCD6, SF3B4, TSR2, DOK1, TGM1, SPATS2L,
UPF1, GAPDH, DSG4, TFPI, KRT10, RPLP0, FTSJ3, LRRC59, SRP14, IKBKB, TPM3, RPL23A, DOK7, KRT35, RBM42, SPTBN1, TFAM, RBM10, RPS19, IKBKG, SGPL1, LRPPRC, HSPB1, CAPRIN1, UNC80,
RPS6KA4, TRIM56, ILF2, SLIRP, FTO, HSP90AA2P, RCN2, RPL30, PLRG1, THRAP3, CDC42, LGALS3BP, ZC3HAV1, RPS3A, CANX, NAP1L1, PKM, SRSF5, C18orf32, MRPS9, MRPS12, RPL11, FGFBP1, PABPC1, PUF60,
PPP2R5A, PDGFRB, TNRC6B, NBR1, MAVS, SART1, EGFR, RPL38, TSLIG3A, RPL19, PCBP1, HSP90AA1, RPL15, NUCLEOLIN, VSIG8, TUBB, MYBBP1A, GSTP1, H2BC21, DARS1, NUP88, GABARAP, TMC1, PTGES3, ALDH3A2,
CSTF2, RAB11FIP5, TRIM45, NFKBIA, SNRPB, TSLIG3B, VIM, RPS20, RPL32, KRT77, DNAJC10, MRPL11, DBNL, GUCY2F, GFAP, CKB, TUBA1C, HACD3, SREK1, RBM28, ATG3, PHB1, RPL26L1, CCT7, CHTOP,
JAK1, MPHOSPH10, TARBP2, STBD1, RPL27, H2AC20, SMARCC1, RPL7A, USP39, TTBK2, DDX1, EEF1E1, SDHA, CMAS, POLR3C, TRMT2A, GARS1, NIPSNAP2, EEF1B2, ERI1, NOP2, PPP1CC, USP10, RBMXL2, TAB2,
RSL1D1, RPS11, TOLLIP, RPL6, PRKRA, SSB, IVNS1ABP, GTPBP10, CLK3, ZNF787, RPL36A, PLOD1, HSPA9, LSM7, GRSF1, LRRC15, POLR1C, SEC23A, HSPA4L, KRT31, DDX24, HSP90B1, KRT2, TGM3, RPL10A,
MAPK1, LUC7L3, HNRNPK, RANBP2, LSM1, HSPA8, C1QBP, DSG1, RPL17, DAP3, KRT6A, TXN, HTT, KHSRP, DUT, C19orf53, RPS5, RPS15A, KRT3, RAE1, SF3B2, MARS1, GRWD1, DDX3X, IMPDH2,
PABPC4, LIN28B, ATP5F1B, RPL31, HSPH1, RANBP6, RPL10, HNRNPM, NUDT1, EIF3B, KRT71, LLGL2, LSM6, RBM3, RPL28, SPTAN1

Set: EIF2AK2
eukaryotic translation initiation factor 2-alpha kinase 2. The protein encoded by this gene is a serine/threonine protein kinase that is activated by autophosphorylation after binding to dsRNA. The activated form of the encoded protein can phosphorylate translation initiation factor EIF2S1, which in turn inhibits protein synthesis. This protein is also activated by manganese ions and heparin. Three transcript variants encoding two different isoforms have been found for this gene. [provided by RefSeq, Oct 2011] (NCBI Entrez Gene Database, 5610)
Link: http://www.ncbi.nlm.nih.gov/gene/5610
